SNRNP25
Homo sapiens, miEAA, miRTarBase mature

microRNAs (5):
hsa-miR-4252 hsa-miR-665 hsa-miR-3670 hsa-miR-6882-3p hsa-miR-4677-3p
